microRNA set: FAM50A
Species: Homo sapiens
Database: miEAA, NPInter mature

microRNAs (2):
hsa-miR-193b-3p, hsa-miR-93-3p
